Gene set: MRK-nu-1
Species: Homo sapiens
Database: Harmonizome dataset GDSC Cell Line Gene Expression Profiles
Description: Human mammary gland carcinoma cell line, established from a 46 years old female. (BRENDA Tissue and Enzyme Source Ontology, BTO_0003679)
Set type: cell line
Association: gene-cell line associations by differential expression of gene across cell lines
Measurement: gene expression by microarray

High expression (240):
AKR1A1, ZC3H11A, PXMP4, KRT9, MDM4, NDUFA10, YOD1, PFKFB2, LGTN, MFAP3L, PIK3C2B, TTC9, PLEKHA6, SUCLG2, SNRPE, PEX7, ACTR6, DNAJC17, RPP14, TBL2, CLDN3, OVOL1, HK2, GALK2, SAR1B,
CD46, ULBP2, ADAM15, ARHGAP24, RGL2, RPP38, SH3GL3, ALOX15B, DLAT, ZNF200, SH3YL1, RMDN1, PNPO, SLC50A1, ACADSB, FBP1, ALDH2, PTH1R, SCGB2A1, TMED2, MAPRE2, HACL2, MATCAP2, DNAJB9, ZFYVE21,
GSTM3, PEX11A, H2AC8, LRRC8E, HEBP2, TMPRSS2, CPT2, OTOR, STT3A, ETFA, ADAMTSL3, NFATC4, MANF, ZNF35, TMEM59, TMEM50B, PIGA, ALG9, IL17RC, PPP1CB, CBX2, NMI, APOBEC3A, PEBP1, GSTM4,
BMPR1A, HSP90B1, VDAC1, IDH2, DNAJC3, SERHL2, SEC23B, SERHL, DHRS7B, RUNX2, TMEM70, TIMM17A, AP4M1, PDIA3, MRPL44, ARL1, CTNND2, TIMM10B, NTSR2, GHSR, PLA2G3, TRPV6, UBE4A, PLEKHF2, KCTD5,
REEP5, SOX13, MIS12, CAPN7, DERL2, SLC30A5, H1-2, ACSL1, HYAL1, NET1, SRD5A1, NDUFA1, SCYL2, PCCB, ELF5, PSTPIP2, ZNF83, PPT1, ZNF750, CLMN, CYB561, ADCY2, DBR1, ARFIP2, GOLGA4,
OXA1L, SCGB2A2, HIPK3, CLN3, MRPL17, ERO1A, PIP, ABHD11, TMED7, DALRD3, SLC25A4, SYPL1, COXFA4L2, SLC39A7, PPA2, LCMT2, GDI2, SLC35A3, SUN1, SOHLH2, IPPK, ACAT1, NPR3, SCGB1D2, INTS12,
ZSCAN31, MOCS3, TUBAL3, EXOSC7, LPAR3, UQCRC2, EXPH5, LRRN2, ELOVL1, TACC1, ABT1, PGM5, ERO1B, H2AC17, CGREF1, PTGIS, INCENP, FMR1, SLC29A1, WHR1, SPDEF, GRSF1, IDH3G, OAT, KDELR2,
SYCP2, GPD1, SECTM1, FN3K, USO1, SSR2, GUCY2D, FICD, NUCB2, MRPS16, ZNF165, CARD14, UMPS, MRS2, TMED10, GATM, LYPD3, CYP2E1, MRPS18B, SATL1, LMAN1, ZBTB11, ABCA12, OXSM, LRRC15,
DOP1B, LIN7B, NUS1P3, PPP1R7, NDC1, DNASE2, CDR2, NAAA, PEX13, RNF113A, SELENBP1, PUS3, HDAC11, NECTIN1, MAPK13, GCAT, GPD1L, NANS, PADI3, WNT10B, MDH2, SLURP1, TGFBR1, CXCL10, BNIP3,
TFAP2B, TCTA, HSD17B8, TPD52, EFNA3, NDUFS1, B9D1, TTYH1, ZBTB6, MPDU1, TMT1A, DNASE1, PER2, SDS, CTNNBIP1

Low expression (276):
SEC63, CD164, SNX3, OSTM1, MEG3, MMP24, KATNB1, NELFB, LRRC23, ITGA4, STK39, TMX4, POT1, TLN1, DZIP3, ENOX2, MED27, COLGALT2, PSMD2, EIF4G1, LONRF1, AMFR, CENPT, YEATS2, NSUN3,
HELZ, GNL1, BTBD2, TM7SF3, TXNL4B, NFE2L1, FOXO3, AP1B1, LMNB2, TGFBR2, CACNA2D1, C1RL, GSS, EXTL3, MICAL1, CNP, REXO4, GNB5, ZSCAN12, CYB5B, SMOX, ELK3, RFWD3, TCEAL9, PLAG1,
PHF21A, PHACTR4, RASAL2, GPC3, NAB1, LRRC37A, B4GALT6, CREBL2, SDCBP, NME7, CIAO2B, GLG1, GRB2, SPAG8, RGS2, SF3B3, BAZ2B, RNASEH2B, HIPK2, SGK1, PRMT7, ALCAM, UPP1, STRN4, BMP2K,
ATN1, PSME3IP1, NABP1, KPNB1, SAMD9, PLA2G15, TRIM38, NT5E, IRS2, INPP5E, NFKBIB, PRKD3, SH3BGRL, FTO, PARP4, ABL1, ARID1A, PIGV, DYNC1H1, ECHDC2, DHX38, ZDHHC14, PLSCR1, IRF2BP1, TERF2IP,
RNF2, H1-6, IRAK1BP1, ETV5, BRD3, SPOP, ACAT2, RBBP8, PTPRG, BDH2, HPS5, CSNK2A2, PLGLA, SLC25A24, NRAS, PBLD, SESN1, DSE, CXCR6, ZNF446, MSN, ASXL1, SART1, PRRC2B, IFIT5,
IL26, SMARCE1, GPATCH8, BFAR, MAST4, PACS1, PPM1F, CYP3A7, VPS8, YWHAB, RNF40, DCUN1D1, RRP1, SGCB, SLC38A12, UNC13A, CHRNA9, SYT1, EXOC7, DUOX1, LAX1, AKR1B1, SLFN12, C5, ARHGAP35,
AARSD1, GCGR, HSD17B11, MAFG, CTSS, TRMT2A, SH3BGRL3, TTBK2, SETBP1, DNAJC8, GALR2, HMGN5, ADCY3, TP53I3, PKN1, AP2M1, PIP4K2B, TSC1, IGFBP6, PTPRN2, LRRC20, ASCC1, LETM1, CTNNAL1, PPFIBP1,
ACTL6A, INHBE, USP11, EIF4G3, CSNK1G2, PCDH12, MYH6, NOTCH4, DST, ZNF304, TNPO1, ZDHHC4, H6PD, CDC27, NEFL, SLC15A2, ANKRD11, SIM2, ZNF248, METTL17, DGCR8, SMG6, SENP6, ZNF580, NPFFR1,
ZBTB18, THAP11, TPM2, SAMHD1, KLHL24, TRPC4, ST8SIA3, SLC22A1, SYF2, LDHB, SF1, DCTD, NUP93, DRC8, FURIN, WDR25, ARID5B, RPAP1, RBMS2, SURF1, NEK9, KCNMB2, FTL, HLCS, FUBP3,
MATR3, UBAC1, ARMCX3, IPO9, SERPINA10, SLC22A8, SEPTIN9, XYLT2, BRD4, ADGRG2, PSMB1, ANKRD13C-DT, GPR19, GALC, MBD3, KDM1A, TBCB, MAP3K20, LINC02249, NR2F1, CFDP1, GOLIM4, SNF8, FKRP, CSNK1E,
TTF1, MAP3K4, NSMF, NOVA1, PARL, AMMECR1, COASY, MYL10, LTK, ACD, EIF2B5, CYP2J2, GTPBP8, IFI6, MFHAS1, FLJ21369, SCN5A, CDC45, SF3B2, SYMPK, EVC, PCDHGC3, KHSRP, P4HTM, RNPS1,
RIPOR1
